# NONMMUG034267

Organism: Mus musculus
Source: miEAA, NPInter mature

microRNAs (8):
mmu-miR-29c-3p, mmu-miR-1298-5p, mmu-miR-181b-5p, mmu-miR-192-5p, mmu-miR-215-5p, mmu-miR-181c-5p, mmu-miR-144-3p, mmu-miR-29b-3p
